Organism: Rattus norvegicus
Source: Alliance of Genome Resources disease annotations
Evidence codes: IEA electronic annotation

Associated genes (1):
- Pibf1 (progesterone immunomodulatory binding factor 1): implicated via orthology, IEA based on PIBF1 (Hsa), Pibf1 (Mmu)

Disease: Joubert syndrome 33
A Joubert syndrome that has material basis in homozygous or compound heterozygous mutation in the PIBF1 gene on chromosome 13q21.
Identifier: DOID:0080279
Synonyms: JBTS33; PIBF1-RELATED CONDITION
Parent terms: is a Joubert syndrome
